Organism: Homo sapiens
Source: singleCellBase
Tissue: Skin

Markers, PMID 29590628 (5):
PDGFA, MYL9, MYLK, ACTA2, MCAM

Cell type: Myofibroblasts, Skin
Papers: Metabolic landscape of the tumor microenvironment at single cell resolution
